# MAPK12

Organism: Homo sapiens
Source: Harmonizome dataset Pathway Commons Protein-Protein Interactions
Set type: interacting protein
Association: protein-protein associations from low-throughput or high-throughput protein-protein interaction data
Measurement: association by data aggregation

mitogen-activated protein kinase 12. Activation of members of the mitogen-activated protein kinase family is a major mechanism for transduction of extracellular signals. Stress-activated protein kinases are one subclass of MAP kinases. The protein encoded by this gene functions as a signal transducer during differentiation of myoblasts to myotubes. [provided by RefSeq, Jul 2008] (NCBI Entrez Gene Database, 6300)

Genes (92):
ATF2, B2M, CACNA1H, CCND1, CCND3, CEP350, CHRNA7, DDIT3, DDX23, DLG1, DLG2, DLG3, DLG4, DUSP1, DUSP10, EEF2K, EFTUD2, ELK1, ERBIN, ESYT2, FOS, GCH1, GRB2, GTF2I, HMGB1,
HTRA2, IFNG, IFNGR1, IFNGR2, JAK1, JAK2, JUN, LTF, MAP2K3, MAP2K4, MAP2K6, MAP3K7, MAP3K7CL, MAPK1, MAPK15, MAPK3, MAPKAPK5, MAPT, MAX, MBP, MEF2A, MEF2C, MKNK1, MKNK2, MYC,
NAV1, NRF1, NUDT21, PATJ, PDCD6IP, PKM, PKN1, PLA2G4A, PNN, PPARGC1A, PRP4K, PRPF31, PRPF4, PRPF6, PRPF8, RBM14, RGS3, ROBO1, RPS6KA2, RPS6KA3, SART1, SH3BP5, SNCA, SNRNP200, SNRNP40,
SNRPB, SNRPF, SNTA1, SNTB1, SRPK1, SRPK3, SRRM2, STAT1, STAT3, TAB1, TCF3, TERF1, TP53, TP63, TP73, USP39, WDR81

Link: http://www.ncbi.nlm.nih.gov/gene/6300
